GO term: atrial septum secundum morphogenesis
Species: Mus musculus
Database: Gene Ontology annotations
Description: The process in which anatomical structure of an atrial septum secundum is generated and organized.
Identifier: GO:0003290
Parent terms: is a atrial septum morphogenesis; part of septum secundum development
Aspect: biological process
Evidence codes: IEA electronic annotation; IMP mutant phenotype; ISO sequence orthology

Genes annotated directly (2):
- Gata4 (GATA binding protein 4): involved in, IEA; ISO
- Nsd2 (nuclear receptor binding SET domain protein 2): acts upstream of or within, IMP PMID:19483677
